GO term: succinate transport
Species: Rattus norvegicus
Database: Gene Ontology annotations
Description: The directed movement of succinate, the dianion of ethane dicarboxylic acid, into, out of or within a cell, or between cells, by means of some agent such as a transporter or pore.
Identifier: GO:0015744
Parent terms: is a C4-dicarboxylate transport
Child terms with annotated genes: succinate transmembrane transport (6)
Aspect: biological process
Evidence codes: IBA biological aspect of ancestor; IDA direct assay; ISO sequence orthology

Genes annotated directly (2):
- Slc13a3 (solute carrier family 13 member 3): involved in, IDA PMID:10992006; IDA PMID:12177002; IDA PMID:15836629; IDA PMID:16524379
- Slc13a5 (solute carrier family 13 member 5): acts upstream of or within, ISO | involved in, IDA PMID:12177002; IDA PMID:16524379; IBA; ISO

Further genes annotated to more specific terms (4):
Slc13a2, Slc16a1, Slc25a1, Slc25a10
